Organism: Rattus norvegicus
Source: Reactome, Enrichment Map gene sets
Note: members projected from human orthologs

Genes (19):
Pold1, Wrn, Pold3, Pold2, Blm, Rpa2, Pcna, Terf1, Pold4, Rpa3, Fen1, Rpa1, Lig1, Terf2, Dna2, Terf2ip, Pot1, Tinf2, Acd

Pathway: Processive synthesis on the C-strand of the telomere
Identifier: R-RNO-174414.1
